cytokine production (GO:0001816)
Rattus norvegicus, miEAA, GO Annotations indirect mature

microRNAs (1):
- rno-miR-29a-3p
